# PD183182

Organism: Homo sapiens
Source: Probes & Drugs

Targets (5):
- CHRM1 (cholinergic receptor muscarinic 1): biochemical pActivity 5.9
- CHRM5 (cholinergic receptor muscarinic 5): biochemical pActivity 5.9
- CHRM3 (cholinergic receptor muscarinic 3): biochemical pActivity 5.9
- CHRM2 (cholinergic receptor muscarinic 2): biochemical pActivity 5.9
- CHRM4 (cholinergic receptor muscarinic 4): biochemical pActivity 5.9
